Organism: Mus musculus
Source: Enrichr library Azimuth 2023
Set type: marker genes of a cell type
Resource: https://azimuth.hubmapconsortium.org/

Genes (9):
Antxr2, Bcl6, Galntl6, Grin3a, Nxph1, Phactr2, Serpine2, Sorcs3, Th

Set: Mouse Motor Cortex-cluster-Sst+ Th+ GABAergic Neuron 1
